Organism: Mus musculus
Source: MSigDB 2026.2.Mm, Mammalian Phenotype Ontology

Members (47):
- Ajap1 (adherens junction associated protein 1)
- Cacna1a (calcium channel, voltage-dependent, P/Q type, alpha 1A subunit)
- Cacng2 (calcium channel, voltage-dependent, gamma subunit 2)
- Cadps (Ca2+-dependent secretion activator)
- Camk4 (calcium/calmodulin-dependent protein kinase IV)
- Cbln1 (cerebellin 1 precursor protein)
- Clta (clathrin light chain A)
- Cltb (clathrin light chain B)
- Cplx1 (complexin 1)
- Dgkg (diacylglycerol kinase, gamma)
- Dlg3 (discs large MAGUK scaffold protein 3)
- Dner (delta/notch-like EGF repeat containing)
- Eif4ebp2 (eukaryotic translation initiation factor 4E binding protein 2)
- Gabrb3 (GABRB3, gamma-aminobutyric acid type A receptor subunit beta 3)
- Gpr88 (G-protein coupled receptor 88)
- Gprasp2 (G protein-coupled receptor associated sorting protein 2)
- Grm6 (glutamate receptor, metabotropic 6)
- Gsg1l (GSG1-like)
- Igsf11 (immunoglobulin superfamily, member 11)
- Ip6k1 (inositol hexaphosphate kinase 1)
- Lhx5as1 (LIM homeobox 5, antisense 1)
- Lrrc4b (leucine rich repeat containing 4B)
- Lrrk2 (leucine-rich repeat kinase 2)
- Lrrtm3 (leucine rich repeat transmembrane neuronal 3)
- Madd (MAP-kinase activating death domain)
- Mecp2 (methyl CpG binding protein 2)
- Nedd4 (neural precursor cell expressed, developmentally down-regulated 4)
- Nlgn3 (neuroligin 3)
- Pacsin1 (protein kinase C and casein kinase substrate in neurons 1)
- Pclo (piccolo (presynaptic cytomatrix protein))
- Prrt2 (proline-rich transmembrane protein 2)
- Rimbp2 (RIMS binding protein 2)
- Rps23rg1 (ribosomal protein S23, retrogene 1)
- S1pr2 (sphingosine-1-phosphate receptor 2)
- Scamp5 (secretory carrier membrane protein 5)
- Shank3 (SH3 and multiple ankyrin repeat domains 3)
- Shisa9 (shisa family member 9)
- Slc17a6 (solute carrier family 17 (sodium-dependent inorganic phosphate cotransporter), member 6)
- Snap91 (synaptosomal-associated protein 91)
- Sptbn2 (spectrin beta, non-erythrocytic 2)
- Srr (serine racemase)
- Syn3 (synapsin III)
- Syt1 (synaptotagmin I)
- Thrb (thyroid hormone receptor beta)
- Tmem108 (transmembrane protein 108)
- Trpc4 (transient receptor potential cation channel, subfamily C, member 4)
- Zdhhc7 (zinc finger, DHHC domain containing 7)

Gene set: MP_ABNORMAL_EXCITATORY_POSTSYNAPTIC_CURRENT_AMPLITUDE
anomaly in the size (height or maximum displacement) or shape of the evoked excitatory postsynaptic current wave
Exact source: MP:0011267
